Gene set: cellular transition metal ion homeostasis (GO:0046916)
Species: Caenorhabditis elegans
Database: WormEnrichr library GO Biological Process 2018
Set type: genes annotated to a Gene Ontology biological process

Genes (13):
- zipt-13 (Zrt (ZRT), Irt- (IRT-) like Protein Transporter)
- zipt-7.1 (Zinc transporter zipt-7.1)
- zipt-16 (Zrt (ZRT), Irt- (IRT-) like Protein Transporter)
- cuc-1 (Copper transport protein ATOX1)
- zipt-17 (Zrt (ZRT), Irt- (IRT-) like Protein Transporter)
- cua-1 (P-type Cu(+) transporter)
- iscu-1 (NIF system FeS cluster assembly NifU N-terminal domain-containing protein)
- ftn-1 (Ferritin)
- zipt-7.2 (Zinc transporter zipt-7.2)
- aco-1 (Cytoplasmic aconitate hydratase)
- abtm-1 (ABC transmembrane type-1 domain-containing protein;Iron-sulfur clusters transporter ABCB7, mitochondrial)
- frh-1 (Frataxin, mitochondrial)
- zipt-15 (Zinc transporter ZIP8)
